# Fibroblast Lung Mouse

Organism: Mus musculus
Source: Enrichr library CellMarker 2024
Set type: marker genes of a cell type
Resource: http://bio-bigdata.hrbmu.edu.cn/CellMarker/

Genes (116):
- Prim1 (DNA primase, p49 subunit)
- Npnt (nephronectin)
- Mrto4 (mRNA turnover 4, ribosome maturation factor)
- H2az2 (H2A.Z histone variant 2)
- Tubb4a (tubulin, beta 4A class IVA)
- Hoxb5 (homeobox B5)
- Cenpf (centromere protein F)
- Kif20b (kinesin family member 20B)
- Rab34 (RAB34, member RAS oncogene family)
- Tpx2 (TPX2, microtubule-associated)
- Rhno1 (RAD9-HUS1-RAD1 interacting nuclear orphan 1)
- Mad2l1 (MAD2 mitotic arrest deficient-like 1)
- Smc2 (structural maintenance of chromosomes 2)
- Birc5 (baculoviral IAP repeat-containing 5)
- Evi5 (ecotropic viral integration site 5)
- Mrpl49 (mitochondrial ribosomal protein L49)
- Armcx3 (armadillo repeat containing, X-linked 3)
- Pdgfra (platelet derived growth factor receptor, alpha polypeptide)
- Antkmt (adenine nucleotide translocase lysine methyltransferase)
- Bmp5 (bone morphogenetic protein 5)
- Rpa1 (replication protein A1)
- Ccdc34 (coiled-coil domain containing 34)
- Tnc (tenascin C)
- H2az1 (H2A.Z variant histone 1)
- Spi1 (Spi-1 proto-oncogene)
- Tmed1 (transmembrane p24 trafficking protein 1)
- Mis18bp1 (MIS18 binding protein 1)
- Anp32e (acidic nuclear phosphoprotein 32 family member E)
- Thy1 (thymus cell antigen 1, theta)
- Timp1 (tissue inhibitor of metalloproteinase 1)
- Tk1 (thymidine kinase 1)
- Fgf7 (fibroblast growth factor 7)
- Sin3a (SIN3 transcription regulator family member A)
- Psmd6 (proteasome (prosome, macropain) 26S subunit, non-ATPase, 6)
- Cenpa (centromere protein A)
- Ccna2 (cyclin A2)
- Pbk (PDZ binding kinase)
- Dpp4 (dipeptidylpeptidase 4)
- Gps1 (G protein pathway suppressor 1)
- Zranb1 (zinc finger, RAN-binding domain containing 1)
- Shcbp1 (Shc SH2-domain binding protein 1)
- Gnpat (glyceronephosphate O-acyltransferase)
- Sdc2 (syndecan 2)
- Kif15 (kinesin family member 15)
- Tuba1a (tubulin, alpha 1A)
- Bub1 (BUB1, mitotic checkpoint serine/threonine kinase)
- Naa50 (N(alpha)-acetyltransferase 50, NatE catalytic subunit)
- Fkbp7 (FK506 binding protein 7)
- Mrpl39 (mitochondrial ribosomal protein L39)
- Dcn (decorin)
- Mrpl27 (mitochondrial ribosomal protein L27)
- Exosc8 (exosome component 8)
- Nrep (neuronal regeneration related protein)
- Mycbp (MYC binding protein)
- H2ax (H2A.X variant histone)
- Tbx3 (T-box 3)
- Epha3 (Eph receptor A3)
- Nusap1 (nucleolar and spindle associated protein 1)
- Cenpe (centromere protein E)
- Dhx9 (DExH-box helicase 9)
- Col1a1 (collagen, type I, alpha 1)
- Atad2 (ATPase family, AAA domain containing 2)
- Ncapg (non-SMC condensin I complex, subunit G)
- Taf12 (TATA-box binding protein associated factor 12)
- Bud31 (BUD31 homolog)
- Fbln1 (fibulin 1)
- H2ac8 (H2A clustered histone 8)
- Mki67 (antigen identified by monoclonal antibody Ki 67)
- Pmf1 (polyamine-modulated factor 1)
- Hmgb1 (high mobility group box 1)
- Capn6 (calpain 6)
- Hmgb2 (high mobility group box 2)
- Gstm5 (glutathione S-transferase, mu 5)
- Ndufs5 (NADH:ubiquinone oxidoreductase core subunit S5)
- Ptch1 (patched 1)
- Tacc3 (transforming, acidic coiled-coil containing protein 3)
- Stmn1 (stathmin 1)
- Tshz1 (teashirt zinc finger family member 1)
- Ccnb2 (cyclin B2)
- Cks2 (CDC28 protein kinase regulatory subunit 2)
- Uqcr10 (ubiquinol-cytochrome c reductase, complex III subunit X)
- Dctpp1 (dCTP pyrophosphatase 1)
- Tcaf1 (TRPM8 channel-associated factor 1)
- Enc1 (ectodermal-neural cortex 1)
- Mdk (midkine)
- Csrp2 (cysteine and glycine-rich protein 2)
- Cdca3 (cell division cycle associated 3)
- Slf1 (SMC5-SMC6 complex localization factor 1)
- Ccnb1 (cyclin B1)
- Htatsf1 (HIV TAT specific factor 1)
- Tbpl1 (TATA box binding protein-like 1)
- Scnm1 (sodium channel modifier 1)
- Cep57 (centrosomal protein 57)
- Smchd1 (SMC hinge domain containing 1)
- Mfap2 (microfibrillar-associated protein 2)
- Utp11 (UTP11 small subunit processome component)
- Ube2c (ubiquitin-conjugating enzyme E2C)
- Rfc4 (replication factor C (activator 1) 4)
- Mcm4 (minichromosome maintenance complex component 4)
- Dmac1 (distal membrane arm assembly complex 1)
- Tuba1b (tubulin, alpha 1B)
- Cnot6 (CCR4-NOT transcription complex, subunit 6)
- Knstrn (kinetochore-localized astrin/SPAG5 binding)
- Pimreg (PICALM interacting mitotic regulator)
- Ptprc (protein tyrosine phosphatase receptor type C)
- Nexn (nexilin)
- Arl6ip6 (ADP-ribosylation factor-like 6 interacting protein 6)
- Rrm2 (ribonucleotide reductase M2)
- Cdc7 (cell division cycle 7)
- Hnrnpa3 (heterogeneous nuclear ribonucleoprotein A3)
- Top2a (topoisomerase (DNA) II alpha)
- Igfbp3 (insulin-like growth factor binding protein 3)
- Pclaf (PCNA clamp associated factor)
- Tcf21 (transcription factor 21)
- Ddah2 (DDAH family member 2, ADMA independent)
- Ska2 (spindle and kinetochore associated complex subunit 2)
